Organism: Canis lupus familiaris
Source: Gene Ontology annotations
Aspect: biological process
Evidence codes: IBA biological aspect of ancestor; IEA electronic annotation

Genes annotated directly (1):
- CCDC39 (coiled-coil domain 39 molecular ruler complex subunit): involved in, IEA; IBA

Genes annotated directly: involved in, IBA; IEA (7):
- ZMYND10 (zinc finger MYND-type containing 10)
- DNAH12 (dynein axonemal heavy chain 12)
- DNAAF19
- DNAI3 (dynein axonemal intermediate chain 3)
- DNAH7 (dynein axonemal heavy chain 7)
- DNAH3 (dynein axonemal heavy chain 3)
- DNAAF4

Genes annotated directly: involved in, IEA (5):
- DNAH2 (dynein axonemal heavy chain 2)
- DNAAF1
- DNAAF6
- DNAAF11
- DNAAF5

GO term: inner dynein arm assembly
The aggregation, arrangement and bonding together of a set of components to form an axonemal dynein inner arm, an inner arm structure present on the outer doublet microtubules of ciliary and flagellar axonemes.
Identifier: GO:0036159
Synonyms: IDA assembly
Parent terms: is a axonemal dynein complex assembly
